# protein domain specific binding

Organism: Canis lupus familiaris
Source: Gene Ontology annotations
Aspect: molecular function
Evidence codes: IEA electronic annotation; IPI physical interaction

Binding to a specific domain of a protein.

Genes annotated directly (1):
- RAB11A (RAB11A, member RAS oncogene family): enables, IPI with UniProtKB:Q07960 PMID:16380373

Genes annotated directly: enables, IEA (117):
- GTF2F1 (general transcription factor IIF subunit 1)
- FOXH1 (forkhead box H1)
- PRKACA (protein kinase cAMP-activated catalytic subunit alpha)
- CHMP1A (charged multivesicular body protein 1A)
- MRPS31 (mitochondrial ribosomal protein S31)
- MAP3K5 (mitogen-activated protein kinase kinase kinase 5)
- RNF41 (ring finger protein 41)
- IRF3 (interferon regulatory factor 3)
- CCNA2 (cyclin A2)
- MYO1D (myosin ID)
- RAPGEF3 (Rap guanine nucleotide exchange factor 3)
- TFDP2 (transcription factor Dp-2)
- BASP1 (brain abundant membrane attached signal protein 1)
- ATN1 (atrophin 1)
- ACTN2 (actinin alpha 2)
- IKBKG (inhibitor of nuclear factor kappa B kinase regulatory subunit gamma)
- RAB6A (RAB6A, member RAS oncogene family)
- TJP2 (tight junction protein 2)
- RABEP1 (rabaptin, RAB GTPase binding effector protein 1)
- HOXB1 (homeobox B1)
- CRB3 (crumbs cell polarity complex component 3)
- CITED2 (Cbp/p300 interacting transactivator with Glu/Asp rich carboxy-terminal domain 2)
- ETV6 (ETS variant transcription factor 6)
- SKI (SKI proto-oncogene)
- NCK1 (NCK adaptor protein 1)
- TWIST1 (twist family bHLH transcription factor 1)
- ARFIP1 (ADP ribosylation factor interacting protein 1)
- MYH9 (myosin heavy chain 9)
- SHC4 (SHC adaptor protein 4)
- CNOT1 (CCR4-NOT transcription complex subunit 1)
- PLXND1 (plexin D1)
- EZR (ezrin)
- AIDA (axin interactor, dorsalization associated)
- POU2F2 (POU class 2 homeobox 2)
- TOP1 (DNA topoisomerase I)
- KHDRBS1 (KH RNA binding domain containing, signal transduction associated 1)
- SRSF7 (serine and arginine rich splicing factor 7)
- SRSF9 (serine and arginine rich splicing factor 9)
- FOXA2 (forkhead box A2)
- PRKAR1A (protein kinase cAMP-dependent type I regulatory subunit alpha)
- WNT5A (Wnt family member 5A)
- ZFYVE9 (zinc finger FYVE-type containing 9)
- PALS1 (protein associated with LIN7 1, MAGUK p55 family member)
- ARFIP2 (ADP ribosylation factor interacting protein 2)
- CASP2 (caspase 2)
- SCN5A (sodium voltage-gated channel alpha subunit 5)
- CNTROB (centrobin, centriole duplication and spindle assembly protein)
- SRP68 (signal recognition particle 68)
- DIXDC1 (DIX domain containing 1)
- NUMA1 (nuclear mitotic apparatus protein 1)
- WNT3A (Wnt family member 3A)
- OSBP (oxysterol binding protein)
- SKP1 (S-phase kinase associated protein 1)
- CEP68 (centrosomal protein 68)
- RARA (retinoic acid receptor alpha)
- TRIM11 (tripartite motif containing 11)
- STAMBP (STAM binding protein)
- WNT1 (Wnt family member 1)
- HNRNPK (heterogeneous nuclear ribonucleoprotein K)
- STX18 (syntaxin 18)
- M6PR (mannose-6-phosphate receptor, cation dependent)
- CNOT9 (CCR4-NOT transcription complex subunit 9)
- TRIM65 (tripartite motif containing 65)
- LAMP1 (lysosomal associated membrane protein 1)
- NEDD4 (NEDD4 E3 ubiquitin protein ligase)
- CHMP2A (charged multivesicular body protein 2A)
- FOXA1 (forkhead box A1)
- INSC (INSC spindle orientation adaptor protein)
- ZNF521 (zinc finger protein 521)
- ICA1L (islet cell autoantigen 1 like)
- MYO7A (myosin VIIA)
- FOXA3 (forkhead box A3)
- RAP2B (RAP2B, member of RAS oncogene family)
- FAF1 (Fas associated factor 1)
- STRN (striatin)
- ESRRA (estrogen related receptor alpha)
- ARL1 (ADP ribosylation factor like GTPase 1)
- NLRP1 (NLR family pyrin domain containing 1)
- CHMP2B (charged multivesicular body protein 2B)
- ICA1 (islet cell autoantigen 1)
- AJAP1 (adherens junctions associated protein 1)
- IQGAP1 (IQ motif containing GTPase activating protein 1)
- ETS2 (ETS proto-oncogene 2, transcription factor)
- THRA (thyroid hormone receptor alpha)
- XPA (XPA, DNA damage recognition and repair factor)
- ENAH (ENAH actin regulator)
- VRK2 (VRK serine/threonine kinase 2)
- HMGB2 (high mobility group box 2)
- AXIN1 (axin 1)
- IL1B (interleukin 1 beta)
- IST1 (IST1 factor associated with ESCRT-III)
- IGBP1 (immunoglobulin binding protein 1)
- ID3 (inhibitor of DNA binding 3)
- DYNLL1 (dynein light chain LC8-type 1)
- OCLN (occludin)
- HGS (hepatocyte growth factor-regulated tyrosine kinase substrate)
- HIF1A (hypoxia inducible factor 1 subunit alpha)
- RCC2 (regulator of chromosome condensation 2)
- AP4M1 (adaptor related protein complex 4 subunit mu 1)
- CDC5L (cell division cycle 5 like)
- HSPA5 (heat shock protein family A (Hsp70) member 5)
- SP100 (SP100 nuclear antigen)
- YWHAG (tyrosine 3-monooxygenase/tryptophan 5-monooxygenase activation protein gamma)
- IKZF4 (IKAROS family zinc finger 4)
- VCP (valosin containing protein)
- PICK1 (protein interacting with PRKCA 1)
- E2F4 (E2F transcription factor 4)
- YWHAE (tyrosine 3-monooxygenase/tryptophan 5-monooxygenase activation protein epsilon)
- DVL2 (dishevelled segment polarity protein 2)
- ZMYND8 (zinc finger MYND-type containing 8)
- CDK2 (cyclin dependent kinase 2)
- NR0B2 (nuclear receptor subfamily 0 group B member 2)
- BHLHE40 (basic helix-loop-helix family member e40)
- CEP250 (centrosomal protein 250)
- NFE2L2 (NFE2 like bZIP transcription factor 2)
- MITD1 (microtubule interacting and trafficking domain containing 1)
- ABL1 (ABL proto-oncogene 1, non-receptor tyrosine kinase)

Further genes annotated to more specific terms (244):
LEF1, PINK1, TBC1D10A, FMN1, SYNJ1, ZNF592, HIP1R, TCAP, CRIPT, ADAM15, TERF1, TRAF4, LIN7A, LBR, POU2AF3, PRRG4, TLN1, SLAMF1, SESN2, HOXC4, TRAF3IP3, VASP, GATA1, MYPN, CARD8,
PLEKHA2, CNTNAP4, DLG1, TRPV4, RIPK1, NFE2, GPX1, CDC25C, DAPK3, RNF2, NFKBIZ, EHMT2, JAK2, UVRAG, HSPA2, SHISA9, STRN3, TEAD2, PTEN, CCDC88A, SNTG2, HOXA3, SMTNL1, BCL2L1, PSEN1,
DAP, KIF14, THAP7, CIT, MED1, VAPA, SON, KCNA1, NHERF1, AFAP1L1, A0A8I3RV69, HIF1AN, SYNJ2, NDFIP1, DLC1, SPON1, NOD2, ZNF653, FKBP8, STYX, CLDN16, BCL2L2, GRID2, RAPGEF2, ZXDC,
EXOC4, ATXN1, RELA, PDE2A, WBP1, MAVS, CBLB, NOXA1, TP63, SH3BP5, ABI1, NKX3-1, TREX1, FZD1, DDIT3, CCT6A, BCL2, LLGL2, CRADD, KIF21A, EVL, ATP2B2, ATP2B4, SH3PXD2B, ALX4,
ABI3, CHAF1A, FZD4, CXADR, BOK, ATXN1L, NLK, ATP2B3, QTRT1, NRL, SRSF5, LPAR1, INPP5A, PYCARD, ATF2, A0A8I3P1P7, A0A8I3S8T3, FZD2, MCL1, CARD14, MYD88, TMEM88, HCLS1, HEYL, MOSPD2,
PAWR, CTNNB1, SCNN1A, NDFIP2, CARD9, GPR37, DDX5, POU2AF2, DOCK4, BAX, OLIG2, ENTREP3, AIP, PRRX1, CD2AP, DAPL1, CTR9, DRD4, ARHGAP5, NUP62, MICAL1, STRN4, INPPL1, FADD, CADM1,
PAG1, VAPB, KIF20B, LPAR2, AFAP1L2, ATP2B1, CLTC, SGIP1, TMEM278, ATF4, RRM1, PPARGC1B, PKD2, MAP2K2, SH3BP5L, ZNF106, HSF4, SSTR2, GATA2, KIT, TCF7L2, KIDINS220, CFTR, BMI1, CNOT12,
KEAP1, POU2AF1, AFAP1, DAG1, CLEC3B, LCK, TRIM16, PLSCR1, DLX5, ABTB3, CASP10, CARD11, SH3BP2, DNAJA1, ABI2, FZD3, SRP72, DAZAP2, LAX1, LANCL1, RBM39, CITED1, EPHA4, CRIM1, POU3F3,
LNX1, CCDC88C, EPB41L2, MUSK, AATF, SCNN1B, SH2B2, LNX2, SYNGR3, NOD1, BCL10, XRCC4, AKAP5, CARD10, SKAP1, PTPN22, BAK1, HDAC1, PROX1, STUB1, USP47, DDB1, WASF2, LDB1, MAP1S,
SYK, CBLC, WT1, PRKN, ARHGEF16, GATA3, USHBP1, CBL, BCL2A1, NIPBL, NSF, TRIM28, SCNN1G, STK11, ARHGAP31, HSP90AA1, DENND1A, NUCLEOLIN, ADGRB1

Identifier: GO:0019904
Synonyms: protein domain-specific binding
Parent terms: is a protein binding
Child terms with annotated genes: SH3 domain binding (41); PDZ domain binding (47); LIM domain binding (3); LRR domain binding (9); TPR domain binding (4); POZ domain binding (2); NACHT domain binding (2); Pyrin domain binding (1); FFAT motif binding (3); MH2 domain binding (1); Krueppel-associated box domain binding (2); death effector domain binding (3); GAF domain binding (1); kringle domain binding (1); SH2 domain binding (24); PH domain binding (6); HLH domain binding (1); zf-TRAF domain binding (1); AF-2 domain binding (2); AF-1 domain binding (1); DNA binding domain binding (1); LBD domain binding (5); WW domain binding (16); CARD domain binding (9); RS domain binding (3); BH domain binding (8); CH domain binding (1); PTB domain binding (1); C3HC4-type RING finger domain binding (2); armadillo repeat domain binding (6); titin Z domain binding (2); chromo shadow domain binding (5); death domain binding (7); C2H2 zinc finger domain binding (8); POU domain binding (4); FHA domain binding (1); TIR domain binding (1); ankyrin repeat binding (5); RING-like zinc finger domain binding (2); HMG box domain binding (8); WD40-repeat domain binding (5); MIT domain binding (1); L27 domain binding (2); DH domain binding (1); MADS box domain binding (1); disordered domain specific binding (12); F-box domain binding (3)
